Organism: Sus scrofa
Source: Gene Ontology annotations
Aspect: molecular function
Evidence codes: IBA biological aspect of ancestor; IEA electronic annotation

Genes annotated directly (2):
- UAP1: enables, IEA; IBA
- UAP1L1: enables, IBA

GO term: UDP-N-acetylglucosamine diphosphorylase activity
Catalysis of the reaction: N-acetyl-alpha-D-glucosamine 1-phosphate + UTP = diphosphate + UDP-N-acetyl-alpha-D-glucosamine.
Identifier: GO:0003977
Synonyms: UDP-N-acetylglucosamine pyrophosphorylase activity
Parent terms: is a uridylyltransferase activity
